Organism: Homo sapiens
Source: miEAA, GO Annotations indirect mature

microRNAs (139):
- hsa-let-7a-3p
- hsa-let-7b-3p
- hsa-let-7b-5p
- hsa-let-7f-1-3p
- hsa-let-7f-2-3p
- hsa-miR-101-3p
- hsa-miR-106b-3p
- hsa-miR-1185-1-3p
- hsa-miR-1185-2-3p
- hsa-miR-1236-3p
- hsa-miR-125b-5p
- hsa-miR-126-5p
- hsa-miR-1279
- hsa-miR-1297
- hsa-miR-130b-5p
- hsa-miR-134-3p
- hsa-miR-141-5p
- hsa-miR-144-3p
- hsa-miR-149-5p
- hsa-miR-155-5p
- hsa-miR-181a-2-3p
- hsa-miR-1825
- hsa-miR-183-5p
- hsa-miR-186-5p
- hsa-miR-18a-3p
- hsa-miR-192-5p
- hsa-miR-193b-3p
- hsa-miR-197-3p
- hsa-miR-199a-5p
- hsa-miR-199b-5p
- hsa-miR-19a-3p
- hsa-miR-19b-3p
- hsa-miR-21-5p
- hsa-miR-2114-3p
- hsa-miR-215-5p
- hsa-miR-24-1-5p
- hsa-miR-24-3p
- hsa-miR-2467-5p
- hsa-miR-2682-3p
- hsa-miR-26a-5p
- hsa-miR-26b-5p
- hsa-miR-27a-3p
- hsa-miR-27b-3p
- hsa-miR-300
- hsa-miR-302a-5p
- hsa-miR-302f
- hsa-miR-3124-3p
- hsa-miR-3180-5p
- hsa-miR-3183
- hsa-miR-3188
- hsa-miR-32-3p
- hsa-miR-320a-3p
- hsa-miR-331-3p
- hsa-miR-3685
- hsa-miR-378a-3p
- hsa-miR-381-3p
- hsa-miR-384
- hsa-miR-3925-3p
- hsa-miR-3975
- hsa-miR-423-3p
- hsa-miR-4268
- hsa-miR-4272
- hsa-miR-4279
- hsa-miR-4448
- hsa-miR-4465
- hsa-miR-4477a
- hsa-miR-4490
- hsa-miR-452-5p
- hsa-miR-4639-5p
- hsa-miR-4652-3p
- hsa-miR-4666a-3p
- hsa-miR-4676-3p
- hsa-miR-4685-5p
- hsa-miR-4691-5p
- hsa-miR-4700-3p
- hsa-miR-4723-3p
- hsa-miR-4743-3p
- hsa-miR-4753-3p
- hsa-miR-4774-5p
- hsa-miR-4775
- hsa-miR-4789-5p
- hsa-miR-4795-3p
- hsa-miR-485-5p
- hsa-miR-5007-3p
- hsa-miR-506-3p
- hsa-miR-508-5p
- hsa-miR-548a-3p
- hsa-miR-548ae-3p
- hsa-miR-548ah-3p
- hsa-miR-548aj-3p
- hsa-miR-548am-3p
- hsa-miR-548aq-3p
- hsa-miR-548ar-3p
- hsa-miR-548az-3p
- hsa-miR-548e-3p
- hsa-miR-548f-3p
- hsa-miR-548j-3p
- hsa-miR-548x-3p
- hsa-miR-550a-5p
- hsa-miR-5582-3p
- hsa-miR-5697
- hsa-miR-590-3p
- hsa-miR-606
- hsa-miR-6076
- hsa-miR-615-3p
- hsa-miR-6509-3p
- hsa-miR-6512-3p
- hsa-miR-6515-3p
- hsa-miR-6720-5p
- hsa-miR-6749-3p
- hsa-miR-6755-3p
- hsa-miR-6764-3p
- hsa-miR-6769b-3p
- hsa-miR-6772-3p
- hsa-miR-6780a-3p
- hsa-miR-6781-3p
- hsa-miR-6792-3p
- hsa-miR-6793-3p
- hsa-miR-6797-3p
- hsa-miR-6819-3p
- hsa-miR-6823-3p
- hsa-miR-6824-3p
- hsa-miR-6837-5p
- hsa-miR-6849-3p
- hsa-miR-6877-3p
- hsa-miR-6884-5p
- hsa-miR-7-1-3p
- hsa-miR-7-2-3p
- hsa-miR-7111-3p
- hsa-miR-7113-5p
- hsa-miR-7114-5p
- hsa-miR-7151-5p
- hsa-miR-7849-3p
- hsa-miR-8063
- hsa-miR-877-3p
- hsa-miR-892c-3p
- hsa-miR-93-3p
- hsa-miR-944
- hsa-miR-98-3p

microRNA set: chemokine (C-C motif) ligand 21 signaling pathway (GO:0038116)
